Organism: Homo sapiens
Source: Harmonizome dataset DisGeNET Gene-Disease Associations
Set type: disease
Association: gene-disease associations curated from genetic association studies
Measurement: genetic association by data aggregation from genome-wide association and other genetic association studies

Genes (16):
- GAL (galanin and GMAP prepropeptide)
- SLC51A (solute carrier family 51 member A)
- IFT20 (intraflagellar transport 20)
- PSD4 (pleckstrin and Sec7 domain containing 4)
- COL2A1 (collagen type II alpha 1 chain)
- GPX4 (glutathione peroxidase 4)
- TRIP11 (thyroid hormone receptor interactor 11)
- ARTN (artemin)
- RPS19 (ribosomal protein S19)
- NEK1 (NIMA related kinase 1)
- AGRP (agouti related neuropeptide)
- TRPV4 (transient receptor potential cation channel subfamily V member 4)
- CFAP410 (cilia and flagella associated protein 410)
- PCYT1A (phosphate cytidylyltransferase 1A, choline)
- BMAL1 (basic helix-loop-helix ARNT like 1)
- FN1 (fibronectin 1)

Gene set: Spondylometaphyseal Dysplasia
Link: https://www.disgenet.org/browser/0/1/0/C1837073
